# regulation of double-strand break repair (GO:2000779)

Organism: Danio rerio
Source: FishEnrichr library GO Biological Process 2018
Set type: genes annotated to a Gene Ontology biological process

Genes (11):
- dek (DEK proto-oncogene)
- fign (fidgetin)
- fignl1 (fidgetin like 1)
- mrnip (MRN complex interacting protein)
- rnf169 (ring finger protein 169)
- rtel1 (regulator of telomere elongation helicase 1)
- si:dkey-157g16
- terf2ip (telomeric repeat binding factor 2, interacting protein)
- tp53 (tumor protein p53)
- trip12 (thyroid hormone receptor interactor 12)
- ubr5 (ubiquitin protein ligase E3 component n-recognin 5)
